WFIKKN2 (Homo sapiens): relations recorded in curated interaction databases

WFIKKN2 interacts with BMP2 (IntAct) [PMID 21054789]; BMP3 (IntAct) [PMID 21054789]; BMP4 (IntAct) [PMID 21054789]; BMP8B (IntAct) [PMID 21054789]; GDF11 (IntAct) [PMID 18596030]; MSTN (HPRD) [PMID 12595574]; TGFB1 (IntAct) [PMID 21054789].